Organism: Homo sapiens
Source: Enrichr library Reactome 2022
Set type: genes taking part in a curated pathway
Resource: https://reactome.org/download-data

Genes (9):
- OAS2 (2'-5'-oligoadenylate synthetase 2)
- RNASEL (ribonuclease L)
- OAS1 (2'-5'-oligoadenylate synthetase 1)
- RIGI (RNA sensor RIG-I)
- OAS3 (2'-5'-oligoadenylate synthetase 3)
- ABCE1 (ATP binding cassette subfamily E member 1)
- PDE12 (phosphodiesterase 12)
- OASL (2'-5'-oligoadenylate synthetase like)
- FLNA (filamin A)

Set: OAS Antiviral Response R-HSA-8983711
